Organism: Mus musculus
Source: miEAA, miRTarBase mature

microRNAs (36):
mmu-miR-105 mmu-miR-125a-3p mmu-miR-129-1-3p mmu-miR-129-2-3p mmu-miR-129-5p mmu-miR-150-5p mmu-miR-1933-3p mmu-miR-291a-3p mmu-miR-294-3p mmu-miR-295-3p mmu-miR-302a-3p mmu-miR-302b-3p mmu-miR-302d-3p mmu-miR-3064-5p mmu-miR-3071-5p mmu-miR-3085-3p mmu-miR-3097-3p mmu-miR-3110-5p mmu-miR-329-3p mmu-miR-3473c mmu-miR-3473d mmu-miR-362-3p mmu-miR-363-5p mmu-miR-5119 mmu-miR-5125
mmu-miR-5127 mmu-miR-674-5p mmu-miR-692 mmu-miR-704 mmu-miR-717 mmu-miR-743a-3p mmu-miR-743b-3p mmu-miR-7a-5p mmu-miR-7b-5p mmu-miR-877-5p mmu-miR-9-5p

microRNA set: Magt1
